Organism: Homo sapiens
Source: Enrichr library Rummagene kinases
Set type: gene sets mined from supplementary tables of open-access papers
Resource: https://rummagene.com/

Genes (101):
- PNMT (phenylethanolamine N-methyltransferase)
- LCAT (lecithin-cholesterol acyltransferase)
- SRR (serine racemase)
- PPM1D (protein phosphatase, Mg2+/Mn2+ dependent 1D)
- ATAD2 (ATPase family AAA domain containing 2)
- TXNIP (thioredoxin interacting protein)
- TRPV6 (transient receptor potential cation channel subfamily V member 6)
- SENP1 (SUMO specific peptidase 1)
- TAOK1 (TAO kinase 1)
- DCLK2 (doublecortin like kinase 2)
- BRPF1 (bromodomain and PHD finger containing 1)
- KDM5A (lysine demethylase 5A)
- ARSB (arylsulfatase B)
- PDGFC (platelet derived growth factor C)
- TSHR (thyroid stimulating hormone receptor)
- ROBO1 (roundabout guidance receptor 1)
- FADS2 (fatty acid desaturase 2)
- CDK4 (cyclin dependent kinase 4)
- EP300 (EP300 lysine acetyltransferase)
- CREB1 (cAMP responsive element binding protein 1)
- EPCAM (epithelial cell adhesion molecule)
- HDAC9 (histone deacetylase 9)
- DYRK2 (dual specificity tyrosine phosphorylation regulated kinase 2)
- APEX1 (apurinic/apyrimidinic endodeoxyribonuclease 1)
- KDM7A (lysine demethylase 7A)
- ABCA1 (ATP binding cassette subfamily A member 1)
- FOLR3 (folate receptor gamma)
- SMAD1 (SMAD family member 1)
- MMP16 (matrix metallopeptidase 16)
- ABL1 (ABL proto-oncogene 1, non-receptor tyrosine kinase)
- HCN2 (hyperpolarization activated cyclic nucleotide gated potassium and sodium channel 2)
- ACKR3 (atypical chemokine receptor 3)
- MTMR1 (myotubularin related protein 1)
- TAF2 (TATA-box binding protein associated factor 2)
- ACLY (ATP citrate lyase)
- DPP8 (dipeptidyl peptidase 8)
- LIPG (lipase G, endothelial type)
- JAG2 (jagged canonical Notch ligand 2)
- HIF1A (hypoxia inducible factor 1 subunit alpha)
- FFAR1 (free fatty acid receptor 1)
- ITPR2 (inositol 1,4,5-trisphosphate receptor type 2)
- SENP8 (SUMO peptidase family member, NEDD8 specific)
- CBL (Cbl proto-oncogene)
- GREM1 (gremlin 1, DAN family BMP antagonist)
- SSRP1 (structure specific recognition protein 1)
- GRIK4 (glutamate ionotropic receptor kainate type subunit 4)
- DDR1 (discoidin domain receptor tyrosine kinase 1)
- CNTN2 (contactin 2)
- TOP1 (DNA topoisomerase I)
- KAT6B (lysine acetyltransferase 6B)
- GHRHR (growth hormone releasing hormone receptor)
- CD38 (CD38 molecule)
- PDE1C (phosphodiesterase 1C)
- REL (REL proto-oncogene, NF-kB subunit)
- EGFR (epidermal growth factor receptor)
- TAT (tyrosine aminotransferase)
- KCNN3 (potassium calcium-activated channel subfamily N member 3)
- BACH1 (BTB domain and CNC homolog 1)
- G3BP1 (G3BP stress granule assembly factor 1)
- NRP2 (neuropilin 2)
- CD24 (CD24 molecule)
- NCOA3 (nuclear receptor coactivator 3)
- IL12A (interleukin 12A)
- PURA (purine rich element binding protein A)
- GALR2 (galanin receptor 2)
- CNTLN (centlein)
- KDM5B (lysine demethylase 5B)
- DYSF (dysferlin)
- TRAF6 (TNF receptor associated factor 6)
- SGPL1 (sphingosine-1-phosphate lyase 1)
- EDNRB (endothelin receptor type B)
- CLCN3 (Cl-/H+ antiporter 3)
- CRY1 (cryptochrome circadian regulator 1)
- FANCF (FA complementation group F)
- CR2 (complement C3d receptor 2)
- SP1 (Sp1 transcription factor)
- TAAR5 (trace amine associated receptor 5)
- HNMT (histamine N-methyltransferase)
- TKTL1 (transketolase like 1)
- SETD7 (SET domain containing 7, histone lysine methyltransferase)
- VTCN1 (V-set domain containing T cell activation inhibitor 1)
- ABCC9 (ATP binding cassette subfamily C member 9)
- SOX2 (SRY-box transcription factor 2)
- BRD3 (bromodomain containing 3)
- CD22 (CD22 molecule)
- PAK2 (p21 (RAC1) activated kinase 2)
- ERAP1 (endoplasmic reticulum aminopeptidase 1)
- PDE3B (phosphodiesterase 3B)
- GRM3 (glutamate metabotropic receptor 3)
- KDM1B (lysine demethylase 1B)
- OPHN1 (oligophrenin 1)
- MKRN1 (makorin ring finger protein 1)
- FOLR2 (folate receptor beta)
- RSF1 (remodeling and spacing factor 1)
- SMAD9 (SMAD family member 9)
- WNK3 (WNK lysine deficient protein kinase 3)
- RGMA (repulsive guidance molecule BMP co-receptor a)
- TLR4 (toll like receptor 4)
- PIM3 (Pim-3 proto-oncogene, serine/threonine kinase)
- NR1H4 (nuclear receptor subfamily 1 group H member 4)
- MKRN4P (makorin ring finger protein 4, pseudogene)

Set: PMC8674185-Table 5.Xlsx-100 Overlapping genes-JAK1 JAK1
Study: PMC8674185
